GO term: granulocyte colony-stimulating factor binding
Species: Xenopus tropicalis
Database: Gene Ontology annotations
Description: Binding to granulocyte colony-stimulating factor, G-CSF.
Identifier: GO:0051916
Synonyms: G-CSF binding; granulocyte colony stimulating factor binding
Parent terms: is a cytokine binding
Aspect: molecular function
Evidence codes: IEA electronic annotation

Genes annotated directly (1):
- cxcr2 (C-X-C motif chemokine receptor 2): enables, IEA
